peptide metabolic process
Homo sapiens, Harmonizome dataset GO Biological Process Annotations 2015

The chemical reactions and pathways involving peptides, compounds of two or more amino acids where the alpha carboxyl group of one is bound to the alpha amino group of another. (Gene Ontology, GO_0006518)

Link: http://amigo.geneontology.org/amigo/term/GO:0006518
Set type: biological process

Genes (108):
HAGH PNKD MME PSEN1 GSTA5 CPN1 GSTZ1 ALDH5A1 LTA4H SPCS2 TAPBP GGT7 GPX4 PCSK7 GSTM1 GSTM4 GLO1 PCSK5 CPQ PGLYRP2 GCLM AGT GPX1 ATP6AP2 GSTP1
GGT6 APEH CARNS1 GSTT1 DMD GLRX2 PAM SPCS3 XPNPEP1 SOD1 MRPS26 SEC11A SPCS1 ECE2 SCG5 GSTM2 NAT8 IDE CTSG GCLC CPE TPP1 MMP7 GGT5 GGTLC2
GGTLC1 THOP1 GSR GGCT CPA3 GSTA3 MGST1 FSHB TSHB CGA CMA1 SEC11C GSTA1 PSEN2 POMC CLN5 BACE2 GGT1 DNPEP PCSK1 ETHE1 GSTK1 BDH2 CTSZ GSTA2
REN MGST2 PCSK6 GSS ERO1B G6PD OPLAH ANPEP BECN1 ACE ADAMTS13 CTSH ENPEP UNC13A NGF LHB GSTM5 NCSTN GSTM3 CNDP2 SOD2 DPEP1 ECE1 FURIN PCSK2
NAT8B CORIN PCSK1N IDH1 ACE2 GSTA4 CTNS BACE1
